ZNF114 (zinc finger protein 114)
Homo sapiens, ChEA3, Enrichr query co-occurrence library

Content: the 300 genes that most often appear with the factor in gene lists submitted for enrichment analysis

Co-occurring genes (299):
EGR1, AURKB, HOOK2, GDF15, BHLHE40, SLC7A11, NCOA3, CXCL8, VSIG2, SLC2A3, ADM, LRIG1, FGFR1, PXDN, SERPINB8, STC2, CXCL10, DNMT3B, FOS, DDIT4, SERPINE1, ARHGAP42, CCN2, HOOK1, IFIT1,
CHEK2, HMGA2, DKK1, SMIM29, PTP4A3, ABCA1, IGFBP3, IFIT3, MLF2, NDRG1, TRIB3, EGLN3, EDN1, BIRC3, SGK1, GPRC5B, TXNIP, LOX, LIF, FST, ATF3, FZD9, TNFAIP3, HSPA2, CELSR1,
IRS1, THBS1, UBE2C, CCL2, PLAU, ZIC2, DUSP5, CDKN1A, CPA4, CDC25A, PMAIP1, DUSP6, VCAN, FN1, SERPINE2, POLR1G, DLGAP5, FHDC1, SLC7A5, AKAP12, SOCS2, TFPI, PAG1, LRCH4, CSTB,
GREB1, RRM2, MYBL2, CXCR4, HMOX1, ANKRD1, VAV3, DUSP4, DUSP12, NIBAN1, JUN, INHBA, QPCT, PODXL, E2F8, LGALSL, GINS1, CXXC1, NAV2, TMEM45A, KLF4, ID3, ERRFI1, GLDC, PLPPR3,
PIK3AP1, TTK, TGFBI, HHAT, CDCA7, CA2, EREG, TIMP3, EXO1, JAG1, GADD45B, NCF2, PTGS2, CHAC1, OSER1, PSAT1, KIT, GNG4, VLDLR, SLC2A1, KIF14, VEGFC, HDAC9, DEPDC1B, MKI67,
ETV4, ID2, ELOVL7, TRIP13, KLF6, PLAUR, SNAI2, S100P, KCNN4, HEY2, UPP1, HBEGF, AK4, MELK, DHRS3, BST2, SLC16A9, IFIT2, NEK2, INHBB, RGS2, CADPS2, PLOD2, CTSV, MERTK,
MCM10, ID1, ANXA3, HPGD, PGF, NEDD4L, FAM111B, GPT2, MX1, LMNB1, LIPG, CEMIP, GPNMB, ETS1, BIRC5, MMP1, COL27A1, ANLN, KIF23, LAMA1, SEMA6A, SYBU, FANCA, CCL20, CNTN1,
LPAR1, USP18, APOLD1, EMP3, XK, MYB, PAEP, FOSL1, SLC22A5, UCA1, IFI44L, PDPK1, CYP21A2, BMP7, LIN28B, VEGFA, PIK3R3, DDIT3, TNS3, BCL6, IL32, CDT1, MELTF, TNC, SMPDL3B,
AKR1C3, E2F2, TGFB2, KIF2C, SLC35F2, NT5E, CYP1B1, SPRY4, IFI6, PLCH1, PLIN2, INSIG1, CCND1, MYCN, CLU, CA12, GALNT3, NUP210, CPM, EPCAM, AHNAK2, DTL, NFIA, CORO2A, CDC20,
SYT1, HMMR, F2R, NEURL1B, C3, DEPDC1, SLC1A4, BAMBI, MME, NELL2, CCNA1, CCN1, LIMCH1, SNX10, MGST1, IL18, CDK1, KITLG, SLC7A8, LONP1, NEURL1, ARL4C, CHD6, SLC25A15, EMP1,
ABTB3, PLEKHG1, LGALS12, ADAMTS1, SLCO4A1, FGFR3, PRSS23, SLC16A6, GFPT2, SOX2, RAB3B, GRHL3, PEG10, GPR19, CDH15, FADS1, KCNK5, ESPL1, CEBPD, KIF20A, LRAT, PLPP3, DLEC1, UBASH3B, TOP2A,
SPHK1, GRHL1, ZIC5, GATD3, NDC80, GAL, ZNF165, COL9A3, COL5A1, GPAT3, CPVL, ARRDC4, MICAL2, IFITM1, SIPA1L2, ICAM1, SPOCK1, CTHRC1, ITGA5, DSC3, HELLS, IL6R, ALDH1A3, PMEPA1
